GO term: doxorubicin metabolic process
Species: Homo sapiens
Database: Gene Ontology annotations
Description: The chemical reactions and pathways involving doxorubicin, an anthracycline antibiotic, used in cancer chemotherapy.
Identifier: GO:0044598
Parent terms: is a glycoside metabolic process; is a polyketide metabolic process; is a primary alcohol metabolic process; is a ketone metabolic process; is a tertiary alcohol metabolic process
Aspect: biological process
Evidence codes: IBA biological aspect of ancestor; IDA direct assay; IMP mutant phenotype

Genes annotated directly (10):
- AKR1A1 (aldo-keto reductase family 1 member A1): involved in, IDA PMID:18276838
- AKR1B1 (aldo-keto reductase family 1 member B): involved in, IMP PMID:20837989
- AKR1B10 (aldo-keto reductase family 1 member B10): involved in, IMP PMID:20837989
- AKR1C1 (aldo-keto reductase family 1 member C1): involved in, IMP PMID:20837989; IBA
- AKR1C2 (aldo-keto reductase family 1 member C2): involved in, IMP PMID:20837989; IBA
- AKR1C3 (aldo-keto reductase family 1 member C3): involved in, IMP PMID:20837989; IBA
- AKR1C4 (aldo-keto reductase family 1 member C4): involved in, IMP PMID:20837989; IBA
- AKR7A2 (aldo-keto reductase family 7 member A2): involved in, IMP PMID:20837989
- CBR4 (carbonyl reductase 4): involved in, IMP PMID:20837989
- SULT1C4 (sulfotransferase family 1C member 4): involved in, IDA PMID:26948952
